Cell type: Ovalbumin-specific regulatory T cell, Peripheral blood
Species: Homo sapiens
Database: CellMarker 2.0
Papers: Longitudinal egg-specific regulatory T- and B-cell development: Insights from primary prevention clinical trials examining the timing of egg introduction. Allergy 2020 (PMID 33040362)
Tissue: Peripheral blood
Condition: normal

Marker genes (4):
- CD40LG (CD40 ligand): reported as CD40L; experiment (PMID 33040362)
- FOXP3 (forkhead box P3): experiment (PMID 33040362)
- IL10 (interleukin 10): reported as IL-10; experiment (PMID 33040362)
- TNFRSF9 (TNF receptor superfamily member 9): reported as CD137; experiment (PMID 33040362)
